GO term: endoplasmic reticulum tubular network organization
Species: Macaca mulatta
Database: Gene Ontology annotations
Description: A process that is carried out at the cellular level which results in the assembly, arrangement of constituent parts, or disassembly of the endoplasmic reticulum (ER) tubular network. The ER tubular network is the ER part that that has membranes with high curvature in cross-section.
Identifier: GO:0071786
Synonyms: endoplasmic reticulum tubular network organisation; ER tubular network organisation; ER tubular network organization
Parent terms: is a endoplasmic reticulum organization
Child terms with annotated genes: endoplasmic reticulum tubular network formation (7); endoplasmic reticulum tubular network maintenance (1); endoplasmic reticulum tubular network membrane organization (10)
Aspect: biological process
Evidence codes: IBA biological aspect of ancestor; IEA electronic annotation

Genes annotated directly (5):
- REEP4 (receptor accessory protein 4): involved in, IBA
- REEP3 (receptor accessory protein 3): involved in, IBA
- REEP2 (receptor accessory protein 2): involved in, IEA; IBA
- LNPK (lunapark, ER junction formation factor): involved in, IBA; IEA
- REEP1 (receptor accessory protein 1): involved in, IBA

Genes annotated directly: involved in, IEA (6):
- RTN4 (reticulon 4)
- RAB18 (RAB18, member RAS oncogene family)
- RTN3 (reticulon 3)
- DMTN (dematin actin binding protein)
- RAB10 (RAB10, member RAS oncogene family)
- RETREG3 (reticulophagy regulator family member 3)

Further genes annotated to more specific terms (9):
- A0A5F8AQM4
- ATL1 (atlastin GTPase 1)
- ATL2 (atlastin GTPase 2)
- ATL3 (atlastin GTPase 3)
- LOC713332 (ADP-ribosylation factor-like protein 6-interacting protein 1)
- RTN1 (reticulon 1)
- RTN2 (reticulon 2)
- TMEM33 (transmembrane protein 33)
- ZFYVE27 (zinc finger FYVE-type containing 27)
